GOMF_METAL_ION_TRANSMEMBRANE_TRANSPORTER_ACTIVITY
Homo sapiens, MSigDB 2026.2.Hs, GO molecular function

metal ion transmembrane transporter activity

Exact source: GO:0046873

Members (440):
ABCC8, ABCC9, ANO9, AQP1, ASIC1, ASIC2, ASIC3, ASIC4, ASIC5, ATP12A, ATP13A1, ATP1A1, ATP1A2, ATP1A3, ATP1A4, ATP1B1, ATP2A1, ATP2A2, ATP2A3, ATP2B1, ATP2B2, ATP2B3, ATP2B4, ATP2C1, ATP2C2,
ATP4A, ATP4B, ATP7A, ATP7B, BNIP1, CACHD1, CACNA1A, CACNA1B, CACNA1C, CACNA1D, CACNA1E, CACNA1F, CACNA1G, CACNA1H, CACNA1I, CACNA1S, CACNA2D1, CACNA2D2, CACNA2D3, CACNA2D4, CACNB1, CACNB2, CACNB3, CACNB4, CACNG1,
CACNG2, CACNG3, CACNG4, CACNG5, CACNG6, CACNG7, CACNG8, CALHM1, CATSPER1, CATSPER2, CATSPER3, CATSPER4, CCDC51, CCT8L2, CHP1, CHRNA7, CLDN16, CNNM2, CNNM4, CUL5, FAIM2, GHITM, GPM6A, GRIA1, GRIA3,
GRIK1, GRIK2, GRIK3, GRIK4, GRIK5, GRIN1, GRIN2A, GRIN2B, GRIN2D, GRIN3A, GRIN3B, GRINA, GRM7, HCN1, HCN2, HCN3, HCN4, ITPR1, ITPR2, ITPR3, KCNA1, KCNA10, KCNA2, KCNA3, KCNA4,
KCNA5, KCNA6, KCNA7, KCNAB1, KCNAB2, KCNAB3, KCNB1, KCNB2, KCNC1, KCNC2, KCNC3, KCNC4, KCND1, KCND2, KCND3, KCNE1, KCNE2, KCNE3, KCNE4, KCNE5, KCNF1, KCNG1, KCNG2, KCNG3, KCNG4,
KCNH1, KCNH2, KCNH3, KCNH4, KCNH5, KCNH6, KCNH7, KCNH8, KCNIP2, KCNJ1, KCNJ10, KCNJ11, KCNJ12, KCNJ13, KCNJ14, KCNJ15, KCNJ16, KCNJ18, KCNJ2, KCNJ3, KCNJ4, KCNJ5, KCNJ6, KCNJ8, KCNJ9,
KCNK1, KCNK10, KCNK12, KCNK13, KCNK15, KCNK16, KCNK17, KCNK18, KCNK2, KCNK3, KCNK4, KCNK5, KCNK6, KCNK7, KCNK9, KCNMA1, KCNMB1, KCNMB2, KCNMB3, KCNMB4, KCNN1, KCNN2, KCNN3, KCNN4, KCNQ1,
KCNQ2, KCNQ3, KCNQ4, KCNQ5, KCNS1, KCNS2, KCNS3, KCNT1, KCNT2, KCNU1, KCNV1, KCNV2, LETM1, LRRC26, LRRC38, LRRC52, LRRC55, MAGT1, MCOLN1, MCOLN2, MCOLN3, MCU, MFSD2A, MMGT1, MRS2,
NALCN, NCS1, NIPA1, NIPA2, NIPAL1, NIPAL2, NIPAL3, NIPAL4, OPRM1, ORAI1, ORAI2, ORAI3, P2RX1, P2RX4, P2RX7, PANX1, PANX3, PKD1, PKD1L1, PKD1L2, PKD1L3, PKD2, PKD2L1, PKD2L2, PKDREJ,
PSEN1, RYR1, RYR2, RYR3, SCN10A, SCN11A, SCN1A, SCN2A, SCN2B, SCN3A, SCN3B, SCN4A, SCN4B, SCN5A, SCN7A, SCN8A, SCN9A, SCNN1A, SCNN1B, SCNN1D, SCNN1G, SEC61A1, SHROOM2, SLC10A1, SLC10A2,
SLC10A3, SLC10A5, SLC10A6, SLC11A1, SLC11A2, SLC12A1, SLC12A2, SLC12A3, SLC12A4, SLC12A5, SLC12A6, SLC12A7, SLC12A8, SLC12A9, SLC13A1, SLC13A2, SLC13A3, SLC13A4, SLC13A5, SLC17A1, SLC17A2, SLC17A3, SLC17A4, SLC17A6, SLC17A7,
SLC17A8, SLC18A1, SLC18A2, SLC1A1, SLC1A2, SLC1A3, SLC1A6, SLC1A7, SLC20A1, SLC20A2, SLC22A1, SLC23A1, SLC23A2, SLC24A1, SLC24A2, SLC24A3, SLC24A4, SLC24A5, SLC25A28, SLC25A37, SLC28A1, SLC28A2, SLC28A3, SLC29A1, SLC30A1,
SLC30A10, SLC30A2, SLC30A3, SLC30A4, SLC30A5, SLC30A6, SLC30A7, SLC30A8, SLC30A9, SLC31A1, SLC31A2, SLC34A1, SLC34A2, SLC34A3, SLC38A1, SLC38A2, SLC38A3, SLC38A4, SLC38A5, SLC38A7, SLC39A1, SLC39A10, SLC39A11, SLC39A12, SLC39A13,
SLC39A14, SLC39A2, SLC39A3, SLC39A4, SLC39A5, SLC39A6, SLC39A7, SLC39A8, SLC39A9, SLC40A1, SLC41A1, SLC41A2, SLC41A3, SLC46A3, SLC4A10, SLC4A11, SLC4A4, SLC4A5, SLC4A7, SLC4A8, SLC4A9, SLC5A1, SLC5A10, SLC5A11, SLC5A12,
SLC5A2, SLC5A3, SLC5A5, SLC5A6, SLC5A7, SLC5A8, SLC5A9, SLC60A2, SLC6A1, SLC6A11, SLC6A12, SLC6A13, SLC6A14, SLC6A15, SLC6A16, SLC6A17, SLC6A18, SLC6A19, SLC6A2, SLC6A20, SLC6A3, SLC6A4, SLC6A5, SLC6A6, SLC6A7,
SLC6A8, SLC6A9, SLC8A1, SLC8A2, SLC8A3, SLC8B1, SLC9A1, SLC9A2, SLC9A3, SLC9A4, SLC9A5, SLC9A6, SLC9A7, SLC9A8, SLC9A9, SLC9B1, SLC9B2, SLC9C1, SLC9C2, SLC9D1, SNAP25, SPNS1, STIM2, TMBIM1, TMBIM4,
TMBIM6, TMC1, TMC2, TMCO1, TMEM165, TMEM175, TMEM37, TMEM38A, TMEM38B, TMEM43, TMEM65, TMEM94, TPCN1, TPCN2, TRPA1, TRPC1, TRPC3, TRPC4, TRPC4AP, TRPC5, TRPC6, TRPC7, TRPM1, TRPM2, TRPM3,
TRPM4, TRPM5, TRPM6, TRPM7, TRPM8, TRPV1, TRPV2, TRPV3, TRPV4, TRPV5, TRPV6, TSPOAP1, TTYH1, TUSC3, ZDHHC13
